Organism: Homo sapiens
Source: ChEA3 tissue library, osteoblast
Content: genes co-expressed with the factor in samples of this tissue

Co-expressed genes (300):
SELENOP, TRIM2, JMY, SPG11, VPS13D, CREBRF, CPLANE1, ZBTB44, TCP11L2, TRPM7, ADCY9, BLTP1, ZBTB20, HIPK3, KANSL1L, VPS13C, EXOC4, TBC1D5, STXBP5, BICC1, SLFN5, DYRK1A, SBF2, KIF27, UTRN,
DST, TULP4, ACAP2, NSMAF, ATM, VPS13B, SOX4, APOL6, ZNF808, GPC6, HECA, TBCK, RBMS3, TTC34, DYNC2H1, DPYD, KLHL24, ZBTB37, EPS15, CEP162, TBL1XR1, ARHGAP12, ZNF836, SNX13, SLC49A4,
KMT2C, MARCHF8, HERC1, LRBA, CLIP4, TOGARAM1, PCDH18, RB1CC1, FZD5, DMXL1, PIKFYVE, MYCBP2, CARMIL1, FMO5, ATP9A, RAB11FIP1P1, INSR, RUFY3, RHOBTB3, EBF1, SHPRH, DENND4C, ANKRD10, ZNF652, TTC28,
NCOA2, ZNF236, ABCA5, PCNX2, WDFY3, SETX, ASAP3, HSPD1P11, TRIM17, KANSL1, FBXO25, N4BP2, ICA1L, HECTD1, SZT2, ITGB8, TDRD3, CDC14B, PLEKHF1, ZFYVE9, DSEL, SNX29, ZBED6, BAZ2B, IL6ST,
PDE5A, GCNT1, ANKAR, CSPG4P11, ARHGEF12, DSE, MBD5, ATG2B, AKAP13, KCTD18, DNAJC13, RC3H1, PRDM5, FRRS1, ADGB, MLH3, TNRC6B, PLEKHM3, ATG14, ARNT, MCC, ELK4, EYA1, ZNF417, TBC1D12,
TRPS1, MINDY4, ZNF780B, ZYG11B, SPATA13, ANKRD44, FBXL4, PTPRS, ANKRD36, USP34, UBR5, SMG1P1, EPN3, INPP5B, PDE4DIP, RALGAPA1, MGA, PTEN, DPYSL2, LRRC37A16P, MPDZ, ZNF805, RESF1, UBR2, ZFYVE26,
RIMKLBP2, RP11-484L7.2, HMBOX1, POFUT3, RP11-687F6.4, CDK13, FBXW7, ABCA7, ZNF264, SLC38A6, DCDC2B, XRN1, TNKS, N4BP2L2, PDP1, RP11-2J18.1, AP000769.1, INO80D, NBAS, ZNF573, PHC3, BRWD1, LRIG2, AC000367.1, IPO8P1,
AHR, RNF169, MKLN1, PARGP1, KIAA0825, SLC2A3P2, C17orf78, BIRC6, MAN1A1, LPIN1, MAGI2, SERAC1, ZSCAN31, ZNF717, SLC16A7, MED13L, STON2, ZC3H11A, DNAH7, CCDC171, UBE4B, ANKRD36C, TIGD1, IFT140, KLHL11,
IL7, DNAH1, ZNF436, SHOC1, ESR1, IFT172, ZNF141, CSPG4P10, KIAA0513, SFT2D2, RASGEF1B, HSPE1P26, FRS2, PHB1P2, SETBP1, EVC2, SNX2P2, OMG, PIAS2, UNC5C, SMG1P3, RNF213, ALPK1, WDR7, AASS,
ZSCAN23, ZXDA, CLCN6, RP11-317B17.4, RP11-322D14.1, DNM1P47, ZNF460, KCNH1, TMEM26, RP11-176H8.1, VPS50, DDHD1, USP24, ZNF91, WDR19, HLA-DPB2, FNIP1, BMS1P22, FBXO32, CATSPERT, SNRK, STX17, PALS2, AMOTL2, VPS8,
MDM4, SLC30A7, UBE2D3P3, BMS1P7, TSC1, LRCH3, ABCA6, ZFX, RP11-124L9.1, HLA-Z, RP11-410C4.2, RP4-777G9.1, DIS3L, DUTP7, LRRC37A2, ELOBP4, CYP1B1, HSBP1P1, KIDINS220, KCNJ13, ZNF638, RAB37, IRX6, RP11-272L13.4, TRAPPC8,
CTD-2008O4.1, TAS2R9, ANKIB1, TXLNA, H4C4, SNX21, OPLAH, RP11-277I20.2, ATL3, RHOBTB1, RLIMP1, IRF2BP2, CHCHD4P5, RP11-3K24.3, NEK10, UHRF2P1, RP11-453N18.1, COL12A1, PHF3, ECPAS, VNN3P, RP11-307N16.6, RTL1, AC005086.3, ERCC6L2

Transcription factor: MAF (MAF bZIP transcription factor)
